Organism: Homo sapiens
Source: ChEA3 tissue library, liver
Content: genes co-expressed with the factor in samples of this tissue

Co-expressed genes (300):
FBRSL1, LRP3, CTSZ, ZNF787, OGFR, MAP2K7, SLC38A10, EPN1, ERF, GAA, ZNF865, SCAF1, BTBD2, SLC2A4RG, PPP1R12C, IRF2BP1, XAB2, ZNF358, CIC, MAP3K10, RFX1, RAB11B, MAP3K11, INO80B, UBXN6,
MBD6, CTDSP1, ZDHHC8, FGFRL1, AKT2, CAPN15, DUS1L, SART1, RING1, RARA, ZBTB7B, BICRA, GRINA, FBXW4, UBALD1, CSK, CLASRP, REXO1, SORBS3, ANO8, PARP10, FBRS, TSC2, RNPEPL1, PRR14,
CTBP1, ARHGDIA, BRD4, ZNF628, CENPB, ZNF598, HDAC10, ATF6B, CASKIN2, GAK, AGAP3, TYK2, PTMS, PTPN23, ZNF444, WIZ, GSDMD, ZNF784, GIGYF1, SELENOO, HEXD, UBALD2, MGAT1, RUSF1, LRP5,
ENGASE, ZC3H3, BAG6, CACTIN, ZFPM1, GHDC, MYH14, PPP1R37, PCED1A, LTBP3, CRTC2, TLE5, IQSEC1, SLC66A2, TRIR, ARAP1, OPLAH, SLC12A9, KLF16, POLRMT, CLUH, LMF2, TMUB1, TMEM259, CDK11B,
TELO2, CLCN7, RFNG, CSF1R, ZBTB7A, KIAA2013, MTG2, MBD3, SH2B1, ATG2A, FN3K, TNK2, FES, FAAP100, MTSS2, KLF15, SF3A2, CPLX1, GLI4, COL18A1, SCRIB, TEPSIN, ADAMTSL4, CRTC1, SACK1H,
ABHD8, TNS2, SIX5, SETD1A, DVL1, TYMP, SLC26A1, MGRN1, ABCD1, CHERP, SYMPK, RBM42, TICAM1, MIB2, MARK4, ANAPC2, EML3, FBXO46, ZNF219, RP11-514P8.6, ZMIZ2, PPIL2, BRI3, MPND, MT-ND1,
GSK3A, TOP1MT, HPN, PPP6R2, LIMS2, ZNF316, DHX34, UNK, ARRB2, LTBR, AMDHD2, ZNF512B, HDAC5, SBNO2, SAFB2, ALDH16A1, C1QC, SF1, INO80E, NGEF, TSNARE1, PNKD, PATZ1, DNAJB2, MZF1,
TNRC18, C8orf82, MGAT4B, IFFO1, NPIPB11, NRBP2, ZNF768, FAM222A, SAMD1, MAFB, ESRRA, HSPB1, ARHGEF10L, C1QB, GTPBP6, CROCC, ABHD17A, IDUA, C1QA, FURIN, FLT4, PLVAP, RPL28, LZTR1, PHRF1,
DCAF15, KCNC3, SAMD4B, KAT2A, VEGFB, TOM1, ITPK1, FBXW5, TNFSF12, CEBPB, F7, NOP53, STARD10, AP2A2, TNFRSF14, RNF208, RIN3, AC255361.1, MEN1, MED25, APH1A, U2AF2, CCDC106, DENND4B, TRIM26,
REPIN1, CXXC1, APOE, NR2F6, ZNF513, IGSF8, BRF1, EMC10, SH3GL1P3, INTS1, UCKL1, RXRB, MLLT1, PER1, NHERF2, VPS51, ZFAND3, VWA1, ZNF467, STX10, ARL8A, ZFTRAF1, ZNF282, CC2D1A, DOT1L,
RNF44, FBXL6, ACP5, ARHGAP4, NFKBIB, MT-ND3, FPGS, MT-ND2, ZC3H4, MAU2, TFR2, WDR13, CEBPA, CHST13, STAT6, CPSF1, MED16, RTN4R, RXRA, LIME1, SNAPC4, SLC9A8, ZNF777, MCOLN1, HSF1,
ABHD16B, PLA2G6, INPP5E, E4F1, PAK4, SRF, RNF187, TRAPPC14, TUBGCP6, ASCC2, TBC1D17, FAM229A, GGA1, ZDHHC14, MYPOP, SETD1B, NAPRT, PIAS4, ZNF579, CCDC9, MAN2B1, TJAP1, MAN2C1, DPM3, KCNAB2

Transcription factor: USF2 (upstream transcription factor 2, c-fos interacting)
